Transcription factor: HOXD4 (homeobox D4)
Species: Homo sapiens
Database: ChEA3 tissue library, prostate
Content: genes co-expressed with the factor in samples of this tissue

Co-expressed genes (300):
HOXD1, ESPNL, CLEC4F, RP11-488L18.3, CCR3, KRT8P15, ADGRF3, RP11-562I5.1, RP11-724O16.1, HOXD3, UCN, OXER1, RPSAP18, FTOP1, CXCR2P1, XXCOS-LUCA11.5, PJVK, NDUFAF4P3, DNAJC19P5, RFX8, GPR55, ASPRV1, ENO1P1, UBE2FP1, RP11-694I15.7,
GCKR, LYG1, OR2L13, AC097359.2, AC009336.19, CIMIP2C, CATSPERE, OR7E91P, ECEL1, TNFAIP6, MAP3K19, FAM228A, FUCA1P1, ICOS, MTATP6P16, MTATP6P26, SPMIP3, MTCO2P16, MTATP6P17, HYAL1, POMC, AGPS-DT, RP11-690I21.1, KCNK2, RP11-111H13.1,
NONOP2, MIX23P3, CCRL2, COX6CP14, MTCO2P17, AC094019.4, MTND5P35, NHLH1, MTCO3P17, RPL23AP36, RP11-290P14.2, MTND5P27, AC009303.3, AC074117.13, ABCG8, ASS1P2, AC108463.2, M1AP, PPP2R2DP1, LCE5A, RP11-565J7.1, MTND3P2, AC006011.4, PDCL3P6, RP11-479F13.1,
AC073410.1, RP11-365O16.5, PGAM1P4, ECEL1P2, MATN3, AC064836.3, SCN5A, AC105402.3, RP11-739N20.3, RPL18AP7, RDH8, AC093162.5, AC073415.2, RP5-1087E8.2, AC109829.1, AC105402.2, RUFY4, RP11-395P16.1, CDK15, GJC2, POLHP1, ANKRD53, MTCO1P17, PHB1P11, CPO,
ARPC3P2, RP11-426K3.1, TRIM67, TACR1, RP11-586E1.1, AC007279.2, EEF1B2P7, MTND5P18, AXDND1, SEC13P1, MTND4P26, MTCO3P43, SLC23A3, RP11-537E18.1, RP11-29H23.6, ARHGEF33, AC006461.2, ERICH2, CHCHD2P5, NXPH2, KLHDC8A, PDC, RP11-401N16.2, RPL34P6, RPL21P32,
NTSR2, FAHD2CP, RP11-136C24.3, MED28P3, MAP10, HSD17B7P1, MTND5P25, TMEM81, MRPS18AP1, SLC22A14, RP11-562I5.2, HOXD8, FCRLA, FAM194C, NRADDP, AC121251.1, RPSAP16, SNX25P1, RP11-173A6.2, ABCG5, MTCO1P21, RP11-195C7.3, AC108032.1, AC092798.2, GLULP6,
AC092162.2, RPS29P6, RP11-107G24.3, RP4-775D17.1, OR2M4, AC016717.1, SLC6A1, AC007559.1, MTND5P14, RP11-136C24.1, RP11-27M5.1, RP3-435K13.1, MTND3P5, ATP6V0E1P2, RP11-88L20.1, MTCO1P54, DYNLT3P2, RBM44, RP11-393M18.5, SLAMF6P1, LYZL4, OR2L3, MTND3P17, RP11-341N2.5, AC083855.5,
AC018867.1, RP11-6C10.1, AC068135.1, AC110754.3, OR2T8, AC104306.1, NDUFA3P3, NLRC4, AC074290.1, SNTG2, SNORC, RP11-466F5.4, RPL23AP92, PCED1CP, FMO3, RP11-32P22.1, HNRNPA1P59, GHC-210E9.2, RP11-287D1.3, AC140076.1, SNRPFP4, RP11-815I22.1, RP11-548N1.1, UBBP2, LYG2,
AC114760.1, CTD-2342N23.2, AC098828.3, MTND4LP14, CFAP141, SAP18P3, AC066692.3, SULT6B1, RPL5P7, RP13-1056D16.2, ECEL1P1, TPMTP2, AC073069.2, MTND6P24, PTGES3P2, GMCL1P2, RP11-564A8.8, DPPA3P1, FDPSP1, RP11-423F24.3, OSTCP2, SETP9, GPR75-ASB3, CTD-2272D18.2, IL19,
MTND5P24, KRT18P52, OR2L9P, MYL6BP1, CTA-253N17.1, KB-1592A4.16, RP4-612B18.1, TAF13P2, AK2P2, UQCRBP2, AC093162.3, AC010150.1, TMSB10P1, RP11-134C1.1, LIMS4, C2orf66, RP11-488L18.6, AKR7A2P1, AC017078.1, AC013399.3, SLC22A13, AC008171.1, RPL23AP60, FCF1P2, CCR5,
CTD-2248H3.1, RP11-349N19.2, AC017083.2, TGIF2P1, CDKL4, RP11-68I18.2, RP11-439E19.6, ZPBP2, AC005539.2, SETP8, EMX1, TMEM169, RP11-46A10.8, CCR9, RPS15AP12, AC097523.1, RP11-466F5.3, OR7E121P, AC013267.1, NPM1P48, NRBF2P2, DUSP5P1, AC068042.1, KRABD1, SLAMF1,
GS1-304P7.2, OR2AK2, HNRNPA1P47, RP5-926E3.1, AC092664.1, NECAP1P2, LEFTY1, RP11-311B14.1, AC009477.7, IQCF1, OR7E28P, KRT18P17, CTA-215D11.4, TTC32, HMGB1P31, RP11-512G4.1, VSTM1, RPL36AP13, DUTP6, SULT1C2P2, AP000705.8, RP11-267J23.1, FOXE3, ATP5MC2P3, OR2L1P
